Organism: Homo sapiens
Source: Enrichr library Rummagene kinases
Set type: gene sets mined from supplementary tables of open-access papers
Resource: https://rummagene.com/

Genes (52):
ARL8B, ARPC4, ATG7, ATP2B2, BHLHE40, BRK1, BRPF1, CAMK1, CAV3, CHL1, CIDEC, CNTN4, CNTN6, CPNE9, CRBN, CRELD1, EDEM1, EMC3, FANCD2, FANCD2OS, GHRL, GRM7, HRH1, IL17RC, IL17RE,
IL5RA, IRAK2, ITPR1, JAGN1, LHFPL4, LMCD1, LRRN1, MTMR14, OGG1, OXTR, PRRT3, RAD18, RPUSD3, SEC13, SETD5, SETMAR, SLC6A1, SLC6A11, SRGAP3, SSUH2, SUMF1, TADA3, TATDN2, THUMPD3, TRNT1,
TTLL3, VHL

Gene list: PMC5189935-pmed.1002201.s013.xlsx-HR-HER2- Amplification-3P26 1 ERBB2
Study: PMC5189935
